Organism: Arabidopsis thaliana
Source: Gene Ontology annotations
Aspect: biological process
Evidence codes: IBA biological aspect of ancestor; IEA electronic annotation; IMP mutant phenotype

Genes annotated directly (7):
- AT2G29070 (Ubiquitin fusion degradation UFD1 family protein): involved in, IEA
- AT2G47970 (Nuclear pore localization protein NPL4): involved in, IMP PMID:35417702; IEA
- AT4G38930 (Ubiquitin fusion degradation UFD1 family protein): involved in, IMP PMID:35417702; IEA
- AT5G21280 (hydroxyproline-rich glycoprotein family protein): involved in, IMP PMID:22710144; IMP PMID:31250033; IBA
- CDC48 (cell division cycle 48): involved in, IMP PMID:35417702
- NPL41 (NPL4-like protein 1): involved in, IMP PMID:35417702; IEA
- UFD1 (ubiquitin fusion degradation 1): involved in, IMP PMID:35417702; IEA

Further genes annotated to more specific terms (10):
AT3G04970, AT3G07700, AT3G10930, AT4G17410, ATH13, DJ1A, LOL1, NAC13, PRMT4B, TIL

GO term: regulation of response to oxidative stress
Any process that modulates the frequency, rate or extent of response to oxidative stress.
Identifier: GO:1902882
Parent terms: is a regulation of response to stress
Regulates: regulates response to oxidative stress
Child terms with annotated genes: regulation of cellular response to oxidative stress (3); regulation of response to reactive oxygen species (3); negative regulation of response to oxidative stress (2); positive regulation of response to oxidative stress (6)
